decreased pancreatic alpha cell number
Mus musculus (genes given as human orthologs), Harmonizome dataset MPO Gene-Phenotype Associations

reduction in the number of the cells of the pancreas that secrete glucagon (Mammalian Phenotype Ontology, MP_0009177)

Link: http://www.informatics.jax.org/searches/Phat.cgi?id=MP:0009177
Set type: phenotype
Association: gene-phenotype associations from phenotyping studies of knockout mice
Measurement: association by various assays depending on phenotype

Genes (16):
- AQP7 (aquaporin 7)
- ARX (aristaless related homeobox)
- CACNA1E (calcium voltage-gated channel subunit alpha1 E)
- DACH1 (dachshund family transcription factor 1)
- EIF2AK3 (eukaryotic translation initiation factor 2 alpha kinase 3)
- GLIS3 (GLIS family zinc finger 3)
- INS (insulin)
- INSM1 (INSM transcriptional repressor 1)
- ISL1 (ISL LIM homeobox 1)
- NEUROD1 (neuronal differentiation 1)
- NEUROG3 (neurogenin 3)
- NKX2-2 (NK2 homeobox 2)
- ONECUT1 (one cut homeobox 1)
- PAX6 (paired box 6)
- PTF1A (pancreas associated transcription factor 1a)
- SEC23B (SEC23 homolog B, COPII component)
